# regulation of synaptic plasticity

Organism: Macaca mulatta
Source: Gene Ontology annotations
Aspect: biological process
Evidence codes: IBA biological aspect of ancestor; IEA electronic annotation; ISS sequence or structural similarity

A process that modulates synaptic plasticity, the ability of synapses to change as circumstances require. They may alter function, such as increasing or decreasing their sensitivity, or they may increase or decrease in actual numbers.

Genes annotated directly (4):
- DRD1 (dopamine receptor D1): involved in, ISS
- EIF4EBP2 (eukaryotic translation initiation factor 4E binding protein 2): involved in, IBA; IEA
- OXTR (oxytocin receptor): involved in, IEA; ISS
- PLK2 (polo like kinase 2): involved in, IBA; IEA

Genes annotated directly: involved in, IEA (22):
ACE, ADGRB1, ATF4, BEST1, BRSK1, CALB2, CALHM2, F2R, GHSR, GRIN2A, GRIN2C, GRIN2D, GRIN3B, IGSF11, MAP1A, NPAS4, PTN, SCT, SLC38A1, SORCS3, UBE3A, YWHAG

Genes annotated directly: involved in, IBA (5):
JPH3, JPH4, LZTS1, RASGRF1, SIPA1L1

Further genes annotated to more specific terms (72):
A0A5F7ZBM9, A0A5F7ZJN7, ABL1, ADCY1, AGER, AKAP5, ANAPC2, APOE, APP, ARC, CALM1, CALM2, CALM3, CAMK2A, CAMK2B, CAMK2D, CAMK2G, CBLN1, CDC20, CHRD, CHRNA7, CLN3, CRHR2, CYP46A1, EPHA4,
EPHB2, FMR1, FXR1, FXR2, GRID1, GRID2, GRIK2, GRIN2B, GSG1L, GSK3B, IQSEC2, KCNB1, LGMN, MAPKAPK3, MME, MPP2, NCDN, NDST1, NETO1, NEURL1, NEUROD2, NFATC4, NOG, NSMF, NTRK2,
PRRT1, PRRT2, RAB3A, RAB5A, RELN, RGS14, SHANK3, SHISA6, SHISA7, SHISA8, SHISA9, SLC24A1, SLC24A2, SLC4A10, SLC8A2, SLC8A3, SORCS2, SQSTM1, SYP, SYT12, VGF, YTHDF1

Identifier: GO:0048167
Parent terms: is a modulation of chemical synaptic transmission; is a regulation of biological quality
Child terms with annotated genes: negative regulation of synaptic plasticity (2); positive regulation of synaptic plasticity (4); regulation of neuronal synaptic plasticity (34); long-term synaptic potentiation (25); long-term synaptic depression (5); regulation of long-term synaptic potentiation (23); regulation of long-term synaptic depression (6); regulation of short-term synaptic potentiation (1); short-term synaptic potentiation (2)
